Organism: Homo sapiens
Source: Enrichr library PFOCR Pathways 2023
Set type: genes read from a pathway figure of a published paper
Resource: https://pfocr.wikipathways.org/

Genes (34):
ACAA2, ACADM, ACADVL, ACTA1, ADIG, AGPAT2, ANGPTL4, CA3, CPT1B, CYBB, DBI, ELOVL6, FABP3, FGF15, FGF19, GPD2, HADHB, IGFBP5, KNG1, KNG2, LPL, MGLL, MLXIPL, MUC13, NGF,
NUDT7, REN, REN1, SLC25A20, THRSP, TLR3, TPM2, VDR, WNT1

Set: PMC5765504 F5
Study: PMC5765504
